microRNA set: NONHSAG015346
Species: Homo sapiens
Database: miEAA, NPInter mature

microRNAs (8):
hsa-miR-152-3p hsa-miR-186-3p hsa-miR-199a-5p hsa-miR-199b-5p hsa-miR-224-5p hsa-miR-362-5p hsa-miR-500b-5p hsa-miR-93-3p
